occipital bone hypoplasia
Mus musculus, Mouse Genome Informatics, Mammalian Phenotype annotations of single-gene genotypes

decrease in the number of normal cells in normal arrangement in the occipital bone, typically resulting in decreased size

Identifier: MP:0030286
Synonyms: hypoplastic occipital bone
Parent terms: is a small occipital bone

Genes whose perturbation gives this phenotype (2):
- Psen1 (presenilin 1): Psen1<tm1Shn>/Psen1<tm1Shn> PMID:9160754
- Mbtd1 (mbt domain containing 1): Mbtd1<tm1Homy>/Mbtd1<tm1Homy> PMID:21252303
